Gene list: affective
Species: Homo sapiens
Database: Harmonizome dataset GeneRIF Biological Term Annotations
Set type: biological term
Association: gene-biological term associations from literature-supported statements describing functions of genes
Measurement: association by literature curation

Genes (79):
ABAT, ADARB1, ADRA2B, ANKK1, APP, ATP2C1, AVPR1B, BDNF, BMAL1, BRD1, CHGA, CHRM2, CNR1, COMT, CRHR1, CRP, CRY2, CXCR4, DAO, DAOA, DDC, DISC1, DRD2, DRD4, DTNBP1,
ERBB4, ESR1, ESR2, FAAH, FEV, GAD1, GNB3, GPR50, GPR78, GRM3, GSK3B, HCRT, HCRTR1, HMGXB4, HTR2A, IL6, IL6R, MAGI1, MAGI2, MAOA, MCHR1, NCAM1, NGF, NPAS2, NR1D2,
NR3C1, NRG1, OPN4, OXTR, PCDH19, PDYN, PER2, PINK1, POLG, PPP1R1B, PRKCZ, S100B, SERPINA1, SLC25A4, SLC6A3, SLC6A4, SNCA, SSTR5, STMN1, TAAR6, TACR1, TOM1, TPH1, TPH2, TRPM2,
TSNAX, VAMP2, VAMP3, VAMP7
